uroporphyrinogen-III synthase activity
Gallus gallus, Gene Ontology annotations

Catalysis of the reaction: hydroxymethylbilane = H2O + uroporphyrinogen III.

Identifier: GO:0004852
Parent terms: is a hydro-lyase activity
Aspect: molecular function
Evidence codes: IBA biological aspect of ancestor; IEA electronic annotation

Genes annotated directly (1):
- UROS (uroporphyrinogen III synthase): enables, IEA; IBA
